histone H3K79 methyltransferase activity
Mus musculus, Gene Ontology annotations

Catalysis of the reaction: S-adenosyl-L-methionine + histone H3 L-lysine (position 79) = S-adenosyl-L-homocysteine + histone H3 N6-methyl-L-lysine (position 79). This reaction is the addition of a methyl group to the lysine residue at position 79 of the histone H3 protein.

Identifier: GO:0031151
Synonyms: histone H3K79 methylase activity; histone lysine N-methyltransferase activity (H3-K79 specific); histone methylase activity (H3-K79 specific); histone methyltransferase activity (H3-K79 specific); histone-H3K79 methyltransferase activity
Parent terms: is a protein-lysine N-methyltransferase activity; is a histone H3 methyltransferase activity
Child terms with annotated genes: histone H3K79 trimethyltransferase activity (1)
Aspect: molecular function
Evidence codes: IBA biological aspect of ancestor; IEA electronic annotation

Genes annotated directly (1):
- Dot1l (DOT1 like histone lysine methyltransferase): enables, IEA; IBA
